hsa-miR-584-5p
Homo sapiens, ENCORI (starBase), predicted sites supported by Argonaute CLIP-seq

Targets (760):
AASDHPPT, ABAT, ABHD17C, ABL2, AC017083.3, AC114490.1, AC244197.3, ACADSB, ACAP2, ACSL4, ADD3, ADGRA3, ADNP2, AFF1, AFF4, AGO1, AHCYL1, AIDA, AK3, AK9, AKAP10, AKIRIN1, AL135905.2, ALDOC, ANK3,
ANKFY1, ANKIB1, ANKRD12, ANKRD52, ANP32E, ANTXR1, ANXA1, APOB, APPBP2, ARHGAP12, ARHGAP17, ARHGAP18, ARHGDIA, ARHGEF12, ARID5B, ARL10, ARL2, ARL2BP, ARL6IP5, ARPC5, ARSK, ASPH, ASXL3, ATP2B1, ATP5MC3,
ATPAF1, ATRN, ATRNL1, AVL9, BACH1, BCAP29, BCAS3, BCLAF1, BCOR, BIRC3, BLOC1S5, BLOC1S6, BLTP3A, BMP4, BMPR2, BPNT2, BTAF1, BTBD1, BTBD10, BTN3A1, BYSL, C21orf91, C2orf69, C4orf46, C5orf24,
CACNA2D1, CALCRL, CAMSAP1, CAND1, CANT1, CAPN15, CAPN7, CAPRIN1, CAPZA2, CASQ2, CBLL1, CBX1, CBX6, CCDC28A, CCDC50, CCDC86, CCL22, CCN2, CCND1, CCNT2, CCT5, CDC123, CDC27, CDC37L1, CDC42EP3,
CDC50A, CDCA5, CDK16, CENPN, CENPQ, CEP135, CFL2, CGA, CGGBP1, CHMP2B, CHORDC1, CHST3, CHTOP, CLDN12, CLDND1, CLTC, CNIH4, CNOT6L, CNOT7, CNP, CNST, COA1, COBLL1, COL5A1, COL6A1,
COP1, COPA, COQ10B, CPEB2, CPEB3, CPED1, CRAMP1, CREB3L4, CSDE1, CSNK1G1, CSNK1G2, CSNK2A1, CTPS2, CTSB, CUL5, CXCL16, DBI, DCAF16, DCBLD2, DCK, DCTN3, DCTN4, DCUN1D1, DDAH1, DDHD2,
DECR1, DENND6A, DEPDC1B, DHTKD1, DHX33, DHX36, DIO2, DMXL1, DNAJC10, DNAJC6, DNMBP, DPPA4, DPY19L4, DPY30, DRAP1, DTL, DUS4L-BCAP29, DUSP16, DYNLT3, E2F5, EBPL, EDA, EDC3, EDEM1, EDN1,
EEA1, EEF2, EFCAB14, EIF2AK1, EIF2S2, EIF3A, EIF3J, EIF5A2, ELL2, EML1, ENC1, EPHA3, ERBB3, ERBIN, ERRFI1, ESCO1, ETNK1, ETS1, ETV5, EVI5, FAM120A, FAM167A, FAM219B, FAR1, FAS,
FBN2, FBXL16, FBXL3, FBXO11, FBXO22, FBXO28, FBXO30, FCHSD2, FDFT1, FEM1C, FER, FERMT2, FGF1, FGF2, FKRP, FLNB, FNBP1L, FNDC3B, FNIP1, FOSL1, FOSL2, FOXA1, FOXM1, FOXN3, FOXO1,
FRMD6, FUT9, G2E3, G3BP2, GAB1, GABARAPL1, GABRA1, GANAB, GATAD1, GFPT1, GID8, GIT2, GLCE, GM2A, GMFB, GNA13, GNAI1, GNAS, GNB4, GNG11, GNG12, GNG7, GNPTAB, GOLGA2, GOLGA3,
GOLPH3, GPATCH2, GPC4, GREB1, GREM1, GRIA4, GTF2A1, GTF2A2, GTPBP10, GUCY1A2, H2AZ1, H3-3B, H3-5, HACE1, HDAC1, HDAC7, HDGFL3, HELZ, HIC1, HIF1A, HMGA1, HNRNPU, HNRNPUL2, HNRNPUL2-BSCL2, HOMER2,
HOOK1, HS6ST1, HSD17B11, HSPA12A, HSPA13, HSPA5, HYOU1, IDS, IFI16, IGF2BP1, IGFBP5, IL21R, IMPA1, INSIG1, INSR, IREB2, ITGAV, ITGB8, ITPRID2, JADE1, JAG1, KANSL1, KATNAL1, KBTBD6, KCTD12,
KDELR2, KHDC4, KIF20A, KIF2A, KIF3B, KLF3, KLHL28, KMT2C, KPNA4, KPNB1, LACTB2, LAMTOR3, LARP1, LARP4B, LATS2, LGALSL, LIMCH1, LIPG, LMBRD1, LMO7, LNPEP, LNPK, LNX2, LONRF1, LRPPRC,
LRR1, LRRC58, LRRC8B, LTBP2, LTN1, LUC7L3, MAFG, MAGT1, MAP2, MAP2K3, MAP3K9, MAPK1, MAPRE2, MARCKS, MASP1, MCM4, MCPH1, MED13L, METTL13, METTL9, MEX3A, MEX3B, MEX3C, MIA-RAB4B, MIS12,
MLEC, MMGT1, MOB1B, MON2, MORC3, MOSPD2, MPC2, MS4A1, MSC, MSMO1, MTAP, MTCH2, MTDH, MTHFD2, MTO1, MUC1, MYLK, MYO6, MZT1, NAA15, NAA30, NANP, NAP1L1, NARS1, NAV2,
NBN, NDFIP2, NDUFA5, NDUFB6, NECAB1, NECTIN2, NEDD8, NEK8, NEMP1, NETO2, NF1, NFAT5, NPC1, NPLOC4, NR1D2, NR2F2, NRXN1, NSD2, NT5E, NUDCD2, NUFIP2, NUMA1, NUP58, OCRL, OLA1,
OLFM1, OTUD3, OTUD7B, PABIR2, PACS1, PAFAH1B1, PAG1, PAK3, PALLD, PALS1, PAQR9, PAWR, PCDH11X, PCDH7, PCMT1, PDE3A, PDGFA, PDHA1, PDHX, PDLIM5, PDP1, PDS5B, PDZD11, PEDS1-UBE2V1, PER1,
PFN2, PGAP6, PGRMC2, PHACTR2, PHB1, PHF3, PHF6, PHKB, PHLDA1, PHLPP2, PHTF2, PI15, PI4K2B, PIGY, PIK3R1, PIK3R3, PKD2, PKN2, PLAG1, PLEKHA6, PLK1, PLN, PLP2, PLPPR4, PNMA1,
PNN, POGK, POLR1F, POLR3F, PPA1, PPARG, PPFIBP1, PPIL1, PPIP5K2, PPM1A, PPP1CB, PPP1R12A, PPP1R12B, PPP2CA, PPP3CA, PPP3R1, PPT1, PRAG1, PRKAA1, PRKD3, PRPS1, PRRC2C, PSAT1, PSKH1, PTAR1,
PTBP3, PTCD3, PTEN, PTP4A1, PTPDC1, PTPRA, PTTG1IP, PUM1, PUM2, PURA, PURB, PURG, PVR, PYGO2, PYURF, QKI, QSER1, QTRT2, RAB22A, RAB30, RAB31, RAB4B, RAB5A, RAB5B, RAB8B,
RABEP1, RALA, RAP2A, RAP2B, RBM12B, RBM26, RBPJ, RCAN2, RCOR1, RDX, REV3L, RFWD3, RGMB, RHOH, RHOQ, RIMOC1, RLIM, RNF11, RNF115, RNF157, RNF6, RO60, ROR1, RPE, RPL15,
RPL23A, RPL39, RPRD1A, RPS6KA3, RRM2, SAR1B, SAV1, SC5D, SCAMP5, SDC3, SDE2, SDHC, SEC24D, SEC62, SECISBP2L, SEH1L, SEL1L, SELENOP, SEPTIN2, SERPINB9, SESN3, SESTD1, SF1, SFXN5, SGTB,
SH2B3, SH3BP4, SH3PXD2A, SHPRH, SIDT1, SIGMAR1, SIKE1, SIN3A, SIRT2, SKIL, SLC1A2, SLC1A4, SLC25A40, SLC30A7, SLC33A1, SLC35A5, SLC35F1, SLC35G1, SLC37A3, SLC38A1, SLC39A10, SLC5A6, SLC7A1, SLITRK5, SMC1A,
SMIM13, SMLR1, SMURF2, SNAPC1, SNRPD1, SNX17, SOCS6, SOD2, SON, SP3, SPIN1, SPOPL, SPRED2, SPRY4, SPTLC2, SPTSSA, SPTY2D1, SQLE, SREBF1, SRP9, SRPK1, SRPK2, SRPX, SRSF1, SRSF10,
SSR3, SSX2IP, ST13, ST8SIA2, STAMBP, STARD3NL, STC1, STK24, STK4, STK40, STOX2, SUPT16H, SUPT20H, SVIL, SYNJ2BP, SYPL1, SYT11, SYT7, TAB2, TADA2B, TAF13, TAX1BP1, TBC1D20, TBL1XR1, TCEAL9,
TCF12, TCP1, TENT4B, TET3, TFAM, TFPI, TGM2, THOC7, THUMPD1, TIGAR, TIMM17A, TIMP3, TINF2, TJP1, TMA7, TMC7, TMED10, TMED2, TMED5, TMED7, TMEM106B, TMEM123, TMEM129, TMEM170A, TMEM181,
TMEM248, TMEM263, TMEM35B, TMEM47, TMEM65, TMF1, TMTC3, TNFRSF21, TNKS2, TPM4, TRA2B, TRAF6, TRAM2, TRAPPC6B, TRAPPC8, TRIB3, TRIM4, TRIM44, TRIM55, TRPC1, TRPS1, TRUB1, TSKU, TSPYL4, TTF2,
TTYH3, TWF1, TXLNG, TXNL1, UBE2E1, UBE2V1, UBE3A, UBE3C, UBE4B, UHMK1, USP32, USP33, USP6NL, USP9X, UTP11, UTRN, VANGL2, VCPKMT, VLDLR, VPS41, VPS4B, WAC, WASF2, WASHC4, WASL,
WDFY1, WDR47, WDR89, WIPF2, WIPI1, WSB2, WTAP, WWC2, WWTR1, XIAP, XPR1, YAP1, YES1, ZBTB34, ZBTB41, ZCCHC14, ZCCHC2, ZDHHC2, ZFHX3, ZFP62, ZFP91, ZHX1, ZIC2, ZMAT3, ZMYM1,
ZMYM4, ZNF106, ZNF121, ZNF217, ZNF227, ZNF24, ZNF268, ZNF273, ZNF286A, ZNF287, ZNF37A, ZNF436, ZNF445, ZNF451, ZNF460, ZNF512B, ZNF521, ZNF529, ZNF567, ZNF585A, ZNF585B, ZNF600, ZNF616, ZNF618, ZNF629,
ZNF711, ZNF714, ZNF726, ZNF780B, ZNF791, ZNF792, ZNF816, ZNF92, ZSCAN29, ZXDC
